lability
Homo sapiens, Harmonizome dataset GeneRIF Biological Term Annotations

Set type: biological term
Association: gene-biological term associations from literature-supported statements describing functions of genes
Measurement: association by literature curation

Genes (11):
- TPH2 (tryptophan hydroxylase 2)
- USP33 (ubiquitin specific peptidase 33)
- INS (insulin)
- GSTT1 (glutathione S-transferase theta 1)
- ARRB2 (arrestin beta 2)
- GSTM1 (glutathione S-transferase mu 1)
- CACNA1C (calcium voltage-gated channel subunit alpha1 C)
- MDM2 (MDM2 proto-oncogene)
- SERPINI1 (serpin family I member 1)
- CISD1 (CDGSH iron sulfur domain 1)
- GABRA1 (gamma-aminobutyric acid type A receptor subunit alpha1)
